# neuronopathy, distal hereditary motor, autosomal recessive 10

Organism: Homo sapiens
Source: GenCC gene-disease validity submissions

Genes (1):
- VRK1 (VRK serine/threonine kinase 1): strong (autosomal recessive, PanelApp Australia) PMID:19646678 PMID:21937992

Identifier: MONDO:0957876
